Relations of Homo sapiens BRCA2 in curated interaction databases, through Pathway Commons

BRCA2 interacts with AARSD1 (IntAct/BioGRID) [PMID 28514442, 33961781]; ABL1 (IntAct) [PMID 17474147]; AGA (BioGRID) [PMID 27433848]; ANAPC2 (BioGRID) [PMID 34079125]; APEX1 (BioGRID) [PMID 34079125]; AQP7P3 (BioGRID) [PMID 27433848]; ASF1A (BioGRID) [PMID 34079125]; ASH2L (BioGRID) [PMID 34079125]; ASXL1 (BioGRID) [PMID 32683582]; ATM (BioGRID) [PMID 15199141]; ATR (BioGRID) [PMID 10608806]; AURKB (BioGRID/HPRD) [PMID 19176389]; BABAM2 (BioGRID) [PMID 14636569]; BAG4 (IntAct/BioGRID) [PMID 28514442, 33961781]; BARD1 (BioGRID/HPRD) [PMID 14636569, 16391231, 17664283, 19176389]; BCCIP (BioGRID/HPRD) [PMID 11313963, 15713648]; BNC2 (BioGRID) [PMID 27433848]; BORCS8 (BioGRID) [PMID 33961781]; BPIFB4 (BioGRID) [PMID 27433848]; BRCA1 (BIND/IntAct/DIP/BioGRID/HPRD) [PMID 9774970, 11477095, 14499622, 14636569, 17664283, 19176389 and 9 more]; BRCC3 (BioGRID) [PMID 14636569, 17664283]; BRIP1 (IntAct/DIP/BioGRID) [PMID 17664283, 19369211]; BUB1B (BioGRID/HPRD) [PMID 10749118, 28985013, 32286328]; C6orf141 (IntAct/BioGRID) [PMID 28514442, 33961781]; CABLES2 (BioGRID) [PMID 27433848].
BRCA2 interacts with CARD8 (BioGRID) [PMID 26186194]; CAT (BioGRID) [PMID 27433848]; CCDC24 (BioGRID) [PMID 27433848]; CCNA1 (BioGRID) [PMID 26387543]; CCNA2 (BioGRID/HPRD) [PMID 15800615, 15800651]; CCNB1 (BioGRID) [PMID 26387543]; CCND1 (IntAct/BioGRID) [PMID 21654808, 26387543, 34591642]; CCNE1 (HPRD) [PMID 15800651]; CCT8L2 (BioGRID) [PMID 33961781]; CDC45 (IntAct/BioGRID) [PMID 22293751]; CDK1 (HPRD) [PMID 15800651]; CDK2 (BioGRID/HPRD) [PMID 15800615, 15800651, 24835992, 26387543]; CELF3 (BioGRID) [PMID 27433848]; CEP135 (BioGRID) [PMID 34079125]; CFAP184 (BioGRID) [PMID 33961781]; CFAP299 (BioGRID) [PMID 27433848]; CFAP52 (BioGRID/HPRD) [PMID 15967112]; CFH (BioGRID) [PMID 27433848]; CHEK1 (BioGRID) [PMID 18317453]; CHEK2 (BioGRID) [PMID 14623252, 17525332, 18317453]; CHMP4B (BioGRID) [PMID 27433848]; CLEC16A (BioGRID) [PMID 36538041]; CLHC1 (BioGRID) [PMID 27433848]; CNKSR1 (IntAct/BioGRID) [PMID 28514442, 33961781]; COL11A1 (BioGRID) [PMID 27433848].
BRCA2 interacts with CORO2B (HPRD) [PMID 19176389]; CRYAA (BioGRID) [PMID 33961781]; CRYL1 (BioGRID) [PMID 33961781]; CT55 (BioGRID) [PMID 18307534]; CTTN (BioGRID) [PMID 35271311]; CWF19L2 (BioGRID) [PMID 27433848]; DCAF12 (BioGRID) [PMID 37689310]; DCST2 (BioGRID) [PMID 27433848]; DDX3Y (BioGRID) [PMID 27433848]; DGKH (BioGRID) [PMID 27433848]; DMC1 (IntAct/DIP/BioGRID) [PMID 17541404, 20729832, 26976601]; DNAH9 (BioGRID) [PMID 27433848]; DNAJC7 (BioGRID) [PMID 35271311]; DPPA3 (BioGRID) [PMID 27433848, 33961781]; DSN1 (IntAct/BioGRID) [PMID 26186194, 28514442, 33961781]; DTNBP1 (BioGRID) [PMID 26186194]; DUSP16 (BioGRID) [PMID 33961781]; DYDC1 (BioGRID) [PMID 27433848]; DYNC1H1 (BioGRID) [PMID 27433848]; DYNC1LI1 (BioGRID) [PMID 27433848]; DYNC1LI2 (BioGRID) [PMID 27433848]; EEF1AKMT2 (BioGRID) [PMID 33961781]; EGLN3 (IntAct/BioGRID) [PMID 26972000]; EIF2B4 (BioGRID) [PMID 27433848]; EMSY (BioGRID) [PMID 14651845].
BRCA2 interacts with ERCC5 (BioGRID) [PMID 26833090]; ETAA1 (BioGRID) [PMID 27723720]; F8 (BioGRID) [PMID 27433848]; FANCD2 (BIND/IntAct/BioGRID/HPRD) [PMID 15115758, 15199141, 18212739, 18263878, 19861535, 20450923 and 2 more]; FANCE (BioGRID/HPRD) [PMID 15199141]; FANCG (BIND/IntAct/BioGRID/HPRD) [PMID 12915460, 16621732, 18212739, 20450923]; FANCI (BioGRID) [PMID 28684355]; FBXL13 (BioGRID) [PMID 29348145]; FHIP1B (IntAct) [PMID 34882091]; FIG4 (BioGRID) [PMID 27433848]; FLNA (BIND/BioGRID/HPRD) [PMID 11602572]; FYN (IntAct) [PMID 17474147]; FZD8 (BioGRID) [PMID 27433848]; GOLGA6L2 (BioGRID) [PMID 33961781]; GPR179 (BioGRID) [PMID 27433848]; GRB2 (IntAct) [PMID 17474147]; GREB1L (BioGRID) [PMID 27433848]; GUSBP5 (BioGRID) [PMID 33961781]; H2AX (IntAct/BioGRID) [PMID 18406329, 20936109, 22193777]; HDAC1 (BioGRID) [PMID 34709266]; HMG20B (IntAct/BioGRID/HPRD) [PMID 11207365, 12032298, 21399666, 25486196]; HNRNPC (BioGRID) [PMID 23585894]; HSD17B7P2 (BioGRID) [PMID 33961781]; HSF2BP (BioGRID) [PMID 33961781]; HSP90AA1 (BioGRID) [PMID 35271311].
BRCA2 interacts with HSP90AB1 (BioGRID) [PMID 35271311]; HSP90B1 (BioGRID) [PMID 27433848]; HSPA4 (BioGRID) [PMID 35271311]; HSPB8 (IntAct/BioGRID) [PMID 28514442, 32707033, 33961781]; IER2 (BioGRID) [PMID 26186194]; KAT2B (BioGRID/HPRD) [PMID 9824164, 12815053, 28985013]; KATNAL2 (IntAct) [PMID 26929214]; KDM1A (BioGRID) [PMID 34709266]; KEAP1 (BIND/BioGRID) [PMID 15800615, 22331464, 28416489]; KIF4A (BioGRID) [PMID 18604178]; KLHL40 (BioGRID) [PMID 33961781]; KRT2 (BioGRID) [PMID 33961781]; KRT38 (BioGRID) [PMID 33961781]; KRT78 (BioGRID) [PMID 33961781]; L3MBTL1 (IntAct/BioGRID) [PMID 28514442, 33961781]; LIMD1 (BioGRID) [PMID 27656835]; LMNA (IntAct/BioGRID) [PMID 22193777, 30419336]; LRRK2 (BioGRID) [PMID 27433848]; LZTS2 (BioGRID) [PMID 29395067]; MAGEA9 (BioGRID) [PMID 33961781]; MAGEA9B (BioGRID) [PMID 33961781]; MAGED1 (BioGRID) [PMID 15930293]; MAPK6 (IntAct/BioGRID) [PMID 26972000]; MCPH1 (BioGRID) [PMID 19549900, 20107607]; MDC1 (IntAct/BioGRID) [PMID 29656893].
BRCA2 interacts with MDFIC (BioGRID) [PMID 27433848]; MFSD13A (BioGRID) [PMID 27433848]; MGMT (BioGRID) [PMID 19047179]; MIER2 (BioGRID) [PMID 26186194]; MLF1 (IntAct/BioGRID) [PMID 26186194, 28514442, 33961781]; MMP10 (BioGRID) [PMID 27433848]; MORF4L1 (IntAct/BioGRID) [PMID 20332121, 22193777, 26186194, 33961781]; MORF4L2 (IntAct/BioGRID) [PMID 28514442, 33961781]; MTA2 (IntAct) [PMID 19703393]; MTMR6 (BioGRID) [PMID 27433848]; MYC (BIND) [PMID 12808131]; MYH14 (BioGRID) [PMID 24448238]; NAA11 (BioGRID) [PMID 33961781]; NCAPH2 (IntAct/BioGRID) [PMID 28514442, 33961781]; NCKAP5 (BioGRID) [PMID 27433848]; NCL (IntAct/BioGRID) [PMID 30021884]; NEDD4 (BioGRID) [PMID 15001356]; NEURL4 (IntAct) [PMID 29426014]; NIN (BioGRID) [PMID 28718761]; NINL (BioGRID) [PMID 28718761]; NPM1 (BioGRID) [PMID 21084279]; NSL1 (BioGRID) [PMID 26186194]; NSMCE4A (IntAct/BioGRID) [PMID 26186194, 28514442, 33961781]; NUP43 (BioGRID) [PMID 37689310]; OPRM1 (BioGRID) [PMID 27433848].
BRCA2 interacts with PALB2 (IntAct/DIP/BioGRID/HPRD) [PMID 16793542, 17200672, 17420451, 19268590, 19369211, 19553677 and 24 more]; PCNA (IntAct/BioGRID) [PMID 22293751]; PDS5B (IntAct/BioGRID) [PMID 22293751, 27924011]; PHF21A (BioGRID) [PMID 34709266]; PLEC (BioGRID) [PMID 19709076]; PLK1 (BioGRID/HPRD) [PMID 12815053, 14647413, 24448238, 24835992, 28985013, 32286328]; PMS1 (BioGRID) [PMID 17148452]; PMS2 (BioGRID) [PMID 17148452]; PNMA6A (BioGRID) [PMID 33961781]; POLH (IntAct/BioGRID) [PMID 24485656]; POLN (BioGRID) [PMID 26269593]; POLR1E (BioGRID) [PMID 34079125]; POLR2A (BioGRID) [PMID 29386125]; PPA2 (BioGRID) [PMID 27433848]; PPM1E (IntAct/BioGRID) [PMID 28514442, 33961781]; PPP1R17 (BioGRID) [PMID 27433848]; PPP2CA (BioGRID) [PMID 28985013]; PPP4R1L (BioGRID) [PMID 33961781]; PRELID2 (BioGRID) [PMID 33961781]; PROCR (HPRD) [PMID 14651845]; PSMD3 (BioGRID) [PMID 17563742]; PSMD6 (BioGRID) [PMID 17563742]; PTGES3 (BioGRID) [PMID 33961781]; PTGES3L-AARSD1 (IntAct/BioGRID) [PMID 28514442, 33961781]; PTPA (BioGRID) [PMID 32286328].
BRCA2 interacts with PYGM (BioGRID) [PMID 27433848]; RABL2A (IntAct/BioGRID) [PMID 26186194, 28514442]; RAD21 (IntAct/BioGRID) [PMID 22293751]; RAD23A (IntAct/BioGRID) [PMID 16712842]; RAD50 (BioGRID) [PMID 20010693]; RAD51 (BIND/IntAct/DIP/BioGRID/HPRD) [PMID 9126738, 9405383, 9523196, 9560268, 9774970, 9811893 and 56 more]; RAD51C (IntAct/BioGRID) [PMID 24141787]; RARA (BioGRID) [PMID 21084279]; RBBP8 (IntAct/DIP) [PMID 19369211]; RCOR1 (BioGRID) [PMID 34709266]; RELCH (BioGRID) [PMID 27433848]; RFXANK (IntAct/BioGRID) [PMID 28514442]; RNASEH2A (BioGRID) [PMID 30560944]; RNF168 (BioGRID) [PMID 28240985]; ROCK2 (BioGRID) [PMID 21084279]; RPA1 (IntAct/DIP/BioGRID/HPRD) [PMID 12527904, 19369211]; RPA2 (IntAct/BioGRID) [PMID 12527904, 25113031]; RUFY3 (BioGRID) [PMID 27433848]; SAXO5 (IntAct/BioGRID) [PMID 28514442, 33961781]; SDF4 (BioGRID) [PMID 26186194]; SEM1 (BIND/IntAct/DIP/BioGRID/HPRD) [PMID 10373512, 12228710, 16205630, 16239144, 22293751, 24013206 and 5 more]; SERPINH1 (BioGRID) [PMID 19578754]; SHANK1 (BioGRID) [PMID 27433848]; SHLD2 (BioGRID) [PMID 27433848]; SLC16A14 (BioGRID) [PMID 27433848].
BRCA2 interacts with SLCO1B3 (BioGRID) [PMID 27433848]; SLX4 (BioGRID) [PMID 37071664]; SMAD2 (BioGRID) [PMID 12165866]; SMAD3 (BIND/BioGRID/HPRD) [PMID 12165866]; SMC3 (IntAct/BioGRID) [PMID 22293751]; SNRNP40 (BioGRID) [PMID 37689310]; SNX32 (IntAct/BioGRID) [PMID 28514442, 33961781]; SNX6 (BioGRID) [PMID 33961781]; SOX2 (IntAct) [PMID 34591642]; SP1 (BioGRID) [PMID 18769160]; SPANXA1 (IntAct/BioGRID) [PMID 28514442, 33961781]; SPANXA2 (IntAct/BioGRID) [PMID 28514442, 33961781]; STAT5A (BioGRID/HPRD) [PMID 12459499]; STRN4 (BioGRID) [PMID 27433848]; SUPT3H (BioGRID) [PMID 27433848]; SYCP3 (IntAct) [PMID 22116401]; SYNE3 (BioGRID) [PMID 34079125]; TAF1 (BIND) [PMID 12808131]; TEP1 (BioGRID) [PMID 27433848]; TERF2IP (BioGRID) [PMID 34079125]; TERT (BioGRID) [PMID 27433848]; TIPARP (BioGRID) [PMID 35439318]; TLE3 (BioGRID) [PMID 37689310]; TOP6BL (BioGRID) [PMID 27433848]; TP53 (IntAct/DIP/BioGRID/HPRD) [PMID 9811893, 14636569, 20421506, 32807901, 34795231].
BRCA2 interacts with TP53BP1 (IntAct/BioGRID) [PMID 20010693, 29656893]; TRIM29 (BioGRID) [PMID 26095369]; TRIM52 (BioGRID) [PMID 33961781]; TSGA10IP (BioGRID) [PMID 33961781]; TTF2 (BioGRID) [PMID 27433848]; UIMC1 (BioGRID) [PMID 29499138]; UPP1 (BioGRID) [PMID 33961781]; UQCC1 (BioGRID) [PMID 19578754]; USP11 (IntAct/DIP/BioGRID) [PMID 15314155, 26649820]; USP21 (BioGRID) [PMID 28743957]; UTP14C (BioGRID) [PMID 27433848]; VIRMA (BioGRID) [PMID 29507755]; VPS28 (BioGRID) [PMID 26186194]; WTIP (BioGRID) [PMID 27535760]; XPO1 (IntAct/DIP/BioGRID) [PMID 24013206]; XRCC3 (IntAct/BioGRID) [PMID 16621732, 18212739, 20450923, 24141787, 26496610]; ZNF503 (BioGRID) [PMID 27433848]; ZNF707 (BioGRID) [PMID 27433848]; ZYG11A (BioGRID) [PMID 27433848].
BRCA2 is in a complex with BABAM2 (IntAct/CORUM) [PMID 12442171, 12485996, 14636569, 14681455, 16707425, 24832651]; BARD1 (IntAct/CORUM) [PMID 12442171, 12485996, 14636569, 14681455, 16391231, 16707425 and 1 more]; BRCA1 (IntAct/CORUM) [PMID 12442171, 12485996, 14636569, 14681455, 16391231, 16707425 and 6 more]; BRCC3 (IntAct/CORUM) [PMID 12442171, 12485996, 14636569, 14681455, 16707425, 24832651]; HDAC1 (CORUM) [PMID 11207365]; HDAC2 (CORUM) [PMID 11207365]; HMG20B (CORUM) [PMID 11207365]; INTS10 (CORUM) [PMID 16239144]; INTS11 (CORUM) [PMID 16239144]; INTS2 (CORUM) [PMID 16239144]; INTS4 (CORUM) [PMID 16239144]; INTS5 (CORUM) [PMID 16239144]; INTS6 (CORUM) [PMID 16239144]; INTS7 (CORUM) [PMID 16239144]; INTS8 (CORUM) [PMID 16239144]; INTS9 (CORUM) [PMID 16239144]; KDM1A (CORUM) [PMID 11207365]; LENG8 (CORUM) [PMID 16239144]; PALB2 (IntAct) [PMID 14681455, 19268590, 19369211, 19609323, 28398198, 32185139]; PHF21A (CORUM) [PMID 11207365]; RAD51 (IntAct/CORUM) [PMID 12442171, 12485996, 14636569, 14681455, 16707425, 24832651]; RCOR1 (CORUM) [PMID 11207365]; SAC3D1 (CORUM) [PMID 16239144]; SEM1 (CORUM) [PMID 16239144].